REACTOME_SIGNAL_REGULATORY_PROTEIN_FAMILY_INTERACTIONS
Mus musculus, MSigDB 2026.2.Mm, Reactome pathways

Signal regulatory protein family interactions

Exact source: R-MMU-391160

Members (9):
Ptk2b, Tyrobp, Skap2, Sftpa1, Grb2, Sirpa, Sftpd, Cd47, Fyb1
